Organism: Homo sapiens
Source: miEAA, GO Annotations indirect mature

microRNAs (98):
hsa-let-7b-5p, hsa-miR-1-3p, hsa-miR-101-3p, hsa-miR-103a-3p, hsa-miR-106a-5p, hsa-miR-10b-5p, hsa-miR-1227-3p, hsa-miR-124-3p, hsa-miR-1252-5p, hsa-miR-1277-5p, hsa-miR-1287-5p, hsa-miR-132-3p, hsa-miR-15a-5p, hsa-miR-15b-5p, hsa-miR-16-1-3p, hsa-miR-16-5p, hsa-miR-17-5p, hsa-miR-182-5p, hsa-miR-195-5p, hsa-miR-196b-3p, hsa-miR-19a-5p, hsa-miR-19b-1-5p, hsa-miR-19b-2-5p, hsa-miR-2052, hsa-miR-20a-3p,
hsa-miR-212-3p, hsa-miR-218-5p, hsa-miR-222-5p, hsa-miR-2278, hsa-miR-2392, hsa-miR-26b-5p, hsa-miR-302a-5p, hsa-miR-3064-3p, hsa-miR-30a-5p, hsa-miR-3120-3p, hsa-miR-3135b, hsa-miR-3138, hsa-miR-3154, hsa-miR-3183, hsa-miR-324-5p, hsa-miR-335-5p, hsa-miR-369-5p, hsa-miR-382-5p, hsa-miR-3907, hsa-miR-3928-3p, hsa-miR-424-5p, hsa-miR-4287, hsa-miR-4433a-3p, hsa-miR-4520-3p, hsa-miR-4524b-3p,
hsa-miR-4533, hsa-miR-4659a-5p, hsa-miR-4659b-5p, hsa-miR-4685-3p, hsa-miR-4713-5p, hsa-miR-4723-3p, hsa-miR-4747-5p, hsa-miR-4768-3p, hsa-miR-4776-3p, hsa-miR-4777-3p, hsa-miR-4795-5p, hsa-miR-483-3p, hsa-miR-493-3p, hsa-miR-497-5p, hsa-miR-504-5p, hsa-miR-5089-3p, hsa-miR-5196-5p, hsa-miR-5590-5p, hsa-miR-5692a, hsa-miR-5701, hsa-miR-582-5p, hsa-miR-589-3p, hsa-miR-6079, hsa-miR-6125, hsa-miR-629-3p,
hsa-miR-638, hsa-miR-6501-3p, hsa-miR-654-3p, hsa-miR-671-5p, hsa-miR-6728-3p, hsa-miR-6769b-3p, hsa-miR-6819-3p, hsa-miR-6828-5p, hsa-miR-6838-5p, hsa-miR-6867-3p, hsa-miR-6877-3p, hsa-miR-6881-3p, hsa-miR-6885-3p, hsa-miR-7111-3p, hsa-miR-7515, hsa-miR-766-5p, hsa-miR-874-5p, hsa-miR-877-3p, hsa-miR-889-3p, hsa-miR-891a-5p, hsa-miR-942-5p, hsa-miR-9500, hsa-miR-96-5p

microRNA set: cellular response to catecholamine stimulus (GO:0071870)
